# hsa-miR-324-3p

Organism: Homo sapiens
Source: ENCORI (starBase), predicted sites supported by Argonaute CLIP-seq

Targets (1602):
EIF3B, QSOX2, POLR3D, EDN1, ELF3, COL5A1, NUDT16, PSD4, SLC16A2, GATD1, EARS2, RAB11FIP5, COL12A1, NPNT, E2F1, NCDN, C1orf198, SDC2, DEF8, TMEM64, LYPD3, EIF4B, PDP2, NOTCH1, LSS,
HIPK1, STBD1, CHCHD3, KLF6, PCDHGB1, PYGB, MBTPS1, PPP5C, STEAP4, ASAH1, C3orf52, SETD5, CDS2, SLC39A1, UBE2Z, MCM7, USP33, TOR4A, ZNF37A, ZBTB34, AL139011.2, QKI, WBP1L, PXDN, POU6F1,
USP37, AQP3, IFT46, MRPS6, DCHS1, PXK, ANPEP, NDEL1, LPGAT1, EML2, TMTC1, NKIRAS2, ARSB, FAM219A, ARHGAP12, ZBED10P, SEZ6, TTC9, FEM1A, MAP3K14, PTPRF, C1orf174, PIK3R1, BLCAP, RBM3,
SPSB4, ANKRD11, PSMF1, MEF2D, HELZ, SMPD1, DIRAS1, CENPX, ZCCHC14, TMEM131, TMEM80, ACVR1B, CSNK1D, RYK, ATP6AP1, REXO4, ZBTB40, ZCCHC24, CASZ1, SEC16A, PIK3R3, TRAPPC2L, TNFRSF10D, ACP1, ZNF219,
PIAS4, VEGFA, MARCHF5, S1PR2, STIM1, SEMA6A, IGDCC3, RIMS4, GJB1, PHLPP1, HS1BP3, PDRG1, RMDN3, PDGFB, LEPROT, ZNF689, NOL4L, LAGE3, PIDD1, HBP1, PLEKHM2, LGALS8, SUFU, PLEKHB1, HNRNPC,
COG8, LRFN4, PLXNA2, YTHDC1, PTPN11, PLEKHA6, PRPF40A, PCDHGA8, SNRPN, TRAF7, AP000944.5, ZBTB39, BTBD9, RNPEPL1, LDB1, N4BP1, CCAR2, RAB4B-EGLN2, C4BPB, TLL1, ATP2A2, EPG5, SLC19A1, ARL8A, CREBL2,
PRPF19, BCL2L1, FKBP10, PCDHGC4, EDC4, NAA20, SETD1A, ARHGEF7, SREK1IP1, DKK3, TMED10, NRBP2, NUP62, PPP1R12C, SLC6A6, TMEM167A, ENG, BAG5, PHF13, POU2F2, CHTF8, PAQR6, EDEM1, DHX33, ALDH3A2,
CCDC137, PRKAB2, ARPP19, PHYHD1, NFKBIB, CYTH3, SPNS1, ZNHIT6, MAPK1, DVL1, NAT9, ARHGEF2, ATOSB, ZNF395, LCP1, UBN1, ACER2, ADIPOR2, MYCT1, DAPK1, ACBD3, FN1, PCBP4, NOP56, TNFRSF11A,
NAA40, TRAF2, METTL16, TMEM107, LRP10, EPHA2, OXCT1, CUX1, IL17RA, IGFBP5, MBD2, TONSL, ADGRA2, HGSNAT, MINK1, FNBP1, CYB5R5, IGF1R, MRPL28, RNF166, SREBF2, KLHL21, ARHGAP17, ABCG1, GMPPB,
IBA57, IGF2BP1, CELSR2, OBSCN, FANCA, RNASEH1, MVD, PLXNA1, ADCY7, FOXP4, SEPTIN11, GNB4, DGKE, DYNC1LI2, L1CAM, TBCD, EGR1, FMR1, ZC3H4, GCN1, LMBR1L, MRPS25, SLC22A23, HIP1, KLHL28,
ELL, TUSC2, CENPB, RIC1, SELENOI, RNF44, PTPA, ARHGAP35, LZTS2, WAC, HTRA2, ENTPD6, WDR26, TUBB4B, PHF5A, CRTC3, SEPTIN9, GNB1, WDFY3, EEF1A1, MAD2L2, BRD4, CD276, RBM17, TMED9,
NUDC, PPM1H, GABRG2, FBXW2, MAN2A2, ZNF106, FANCC, POLR1A, LAS1L, SUDS3, CDCA7, KLF16, B3GNT5, ZNF532, PKIG, NELFA, IRGQ, RFWD3, TINAGL1, GOT2, NUCB1, MYB, NADK, EIF4E3, IFFO2,
GHDC, ATP6V1E1, TSEN54, CDYL2, INF2, STC2, CD59, OGA, PCDHGB2, LRRC20, NIN, CDKN1A, YARS1, CRIP2, DIAPH1, SLC25A24, RELCH, HNRNPA3, ATP11B, CDH1, GALNT2, KLF11, DGCR2, IER2, RPS6KA1,
EIF4EBP1, GPCPD1, NECTIN1, MAGOHB, GPATCH8, SLC29A2, LPCAT1, STRN3, ZDHHC18, DDX11, TMEM254, MXD3, HMGB3, UBN2, GPATCH11, YIPF4, MYH9, MAFK, SLC23A2, GK5, EMILIN3, UBALD2, IGF2, DERPC, NAT14,
SMIM12, PDF, CPS1, SIGMAR1, GCC1, STX2, SEC31A, HRK, B4GALT5, MXD1, NHLRC2, ANTXR1, GRAMD1B, FMNL3, NR4A1, DEPP1, BARX2, ATOX1, CALR, SLC48A1, TOMM40, NR2C2AP, SIGIRR, SIK1, FBXW11,
ATP6V0A1, ATF3, CAST, BEX4, NNAT, WDR48, SRSF3, ATG12, RNF149, FZR1, SOX13, ADGRL1, FBXL19, ATXN1, TMEM178B, SCN1B, KCNK5, XPO7, FBXL16, DNA2, PROSER3, TAF5L, LMBR1, NKAPD1, TAF8,
VASH1, ABCE1, SYDE1, ATP6V1C1, MNT, PRPF38B, NDRG1, PLEKHG5, DDX54, WDR37, CTAG2, IMPDH1, FGFR1, QSOX1, OCRL, ABT1, PAK3, HOOK1, PIEZO1, CDC42EP2, KCTD21, CIC, SCD5, TXNIP, BAHD1,
LRFN1, TOB2, SEMA4C, VPS26A, LRRFIP2, SLC27A4, DEPDC5, WASF3, ZNF282, IFITM10, NFIC, KHNYN, ELP5, LMNB2, MARK2, KLHL18, AEN, FADS2, CHST3, CMBL, KDELR1, VSTM2A, BAP1, MAX, IL6R,
MAPK8IP3, PYGO2, AL358472.7, PANK2, ZNF302, SLC25A39, PEPD, FOXO1, KAT6A, CD109, COL6A1, ATP9A, PLK1, PDXK, RBM23, ARPC4-TTLL3, HADHA, PLBD2, CCDC71L, MTHFR, RBSN, MAP2K7, POGK, CILK1, DPP9,
IP6K1, ENTR1, ALPK3, TMEM14A, PLEKHH1, SF1, CDX2, ILF3, DDN, SSR3, PLPPR2, NME1, TXLNA, APEH, SYT7, USP22, ARHGEF17, MTCH1, ZC3H7B, CKB, EI24, WBP2, SELENON, SLC35H1, RALGAPA2,
KIAA0319L, CTNND2, URGCP, FOXK2, CRTAP, PCDHGC5, RAB5C, NHSL3, NLGN2, NOCT, ZDHHC8, PCDHGB7, PCMTD2, PHF19, TSKU, GABARAPL1, PLXNB2, JPT2, ABL1, ALDH1A2, CCSAP, PHF6, TRIM65, ATP6V0E2, PHTF2,
CIT, TRIB1, PSMG4, COL18A1, STIMATE, EIF4G1, ZFP36L2, DUSP4, AFDN, GANAB, STC1, CYC1, PARM1, NAT16, HYCC2, SYS1-DBNDD2, RAPGEF5, MTMR12, NAP1L1, TOR1A, C1orf122, GSR, ELK4, TET3, DCAF15,
RTL6, INO80, RC3H2, FAM234B, PIP5K1C, KMT2A, ZBTB47, MZT2A, DOLPP1, AREL1, TPRA1, SNTB2, GORASP1, ZNF605, KPNA6, ZNF644, HDLBP, PCDHGB3, CHGB, MED29, TTPAL, F11R, ZNF592, BRK1, DBNDD2,
METRN, CPSF2, HACD2, FAM47E-STBD1, ORC6, MLEC, MIGA1, KIF5C, CPOX, ADGRF5, CTTN, CORO1C, CDH5, NSD2, MLLT1, ESR1, KIAA1549, CTDP1, EIF4EBP2, CD93, TRAPPC13, FAM168B, LRIF1, POU2F1, TIMP2,
EEF2K, TRUB2, MOB3B, SAR1A, TNFAIP1, ZNF185, TNRC6B, PRLR, CNOT9, PBX1, SNX30, GPR176, KMT2D, TMEM140, PRELID3B, ZNRF3, PISD, BBC3, HOXD13, APLP1, GPD2, ZDHHC17, SYP, RYBP, GMEB2,
EZR, PRKAR1A, OGFOD3, GLCE, CHKA, DNAJC18, APBB1, MAPRE2, SRSF4, CDCA5, CTSB, NPTX1, VPS37B, RETREG2, SLC35A4, MKNK2, SGPL1, NPDC1, MGAT5, ATP7B, ARID3A, ADAM17, SPTBN2, PRELID2, NCLN,
CDC25B, RAB11FIP4, TTYH3, GIT2, PCDHGB6, MED26, TUFM, SRRM4, PCDHGA5, RNF26, SAMD4B, KIF13A, ACOT7, MAP1A, S100PBP, CHMP7, LARP4B, GXYLT1, HACD3, NCOR2, LCLAT1, SNRNP70, EPHB3, FOXF2, ZNF672,
ORAI3, CHD8, LIN28B, GNA11, MRTFA, AMDHD2, SIRPA, API5, CDK14, SRCAP, SLC5A3, SINHCAF, FABP3, TADA2B, KCTD15, FOXRED1, ORMDL1, OTULIN, PEX5, PM20D2, UNG, EPB41, LSM4, SNURF, ZFTRAF1,
CCND1, GNG4, ATXN7L3B, COPS3, ST3GAL4, BTN3A2, FADS1, LARP4, DNAJC14, ZNF451, PATZ1, PLAGL2, NR2F6, SLC35B4, FKBP8, UBA2, HNRNPUL2, CEBPG, MCC, SLC12A7, DUSP2, MIMS1, MKI67, PSKH1, G6PC3,
CLSTN1, CHD9, TNFRSF1B, USP36, LHPP, ADCY9, CNIH2, PDLIM3, LEPROTL1, TTC7A, NACC2, PLXND1, YKT6, PPP4R2, CYB5B, CSTB, TMEM184B, PCDHGA12, HM13, APOLD1, AP2A1, HCFC1, SLC7A5, AL031708.1, BRSK2,
ZBTB8B, GNB3, NELFB, BSCL2, MAP3K3, TBC1D20, CAPN15, ZFHX3, MCL1, NREP, GNAI3, RGS3, C2orf42, NIPSNAP1, GYS1, LIMD2, URM1, SGSH, KCNC1, CD81, MRPS18A, TFE3, PDPR, ACTR2, PNMA5,
CBX2, SYNGR1, CNTFR, ZBTB7B, ARL6IP4, ARMC6, STT3A, AP2B1, NUFIP2, IPO7, STX17, SPATA2, PTTG1IP, VKORC1L1, LATS1, GPX4, ZBTB4, UBE2D4, COTL1, POLA2, EPB41L5, STX16, ST13, PANX1, EDARADD,
AC025165.3, PHC2, CADM4, USP31, SNX17, UAP1L1, FLOT2, ANGEL1, SMAD2, RNF43, DHCR24, TJAP1, DCAF7, AGFG2, INPPL1, CITED2, EFNA3, MED13L, SYNGR2, NFIX, STARD8, ACVRL1, LRRC59, GRIPAP1, HOMER2,
PANK3, KREMEN1, IRF2BP2, ACTR8, SPDEF, ZSCAN30, HNRNPUL2-BSCL2, COG3, TSC22D1, ZNF385A, LRATD2, MMP14, TRAK1, LAMC1, SUMF2, WASF1, SV2A, SLC39A9, LRRC8A, UBE2R2, DMWD, MAGI3, PLEKHB2, YIPF5, UBR3,
CLIP2, KDM4B, RPL37, SQSTM1, TOMM20, ZNF710, WDR82, CDV3, RAPH1, PCDHGB4, XXYLT1, ANO1, NLE1, UHMK1, KDM2A, CRAMP1, STOML1, IPO8, CHMP1A, KDM6B, ACSL4, AKT1, ZNF512B, RARG, MSN,
ADARB1, HCLS1, KLC2, H6PD, TBC1D22A, CSNK1A1, DDAH1, SIK2, HS6ST1, HSPA9, GPSM1, TMEM201, NFIB, MIDEAS, SH2B3, KIFC2, SECISBP2L, ESRP2, LASP1, ADGRE5, PTPRU, ACVR2B, KIAA0040, NT5C2, FOSL2,
MAP3K20, ANKRD52, TMEM183A, USF3, CACFD1, GRIA1, SPR, KREMEN2, MYO1C, PRDX1, MBD3, PSMD8, SDF2, SNX5, REPS2, POGZ, RAB11FIP3, C6orf89, LIF, MAP4, AC106886.5, IQSEC1, ECSIT, PEG10, USP54,
MYO9B, DLGAP4, MTHFD2, HECA, SRSF1, SPATA2L, MED22, RAD23B, MRPL9, DSTYK, LNPEP, LRRC4, TNFRSF10B, EP300, FOXO3, DIPK2A, MANBAL, ST3GAL1, FBXO41, LARP1, ZNF609, PKDCC, SMCR8, ERGIC2, XPO6,
MRPS10, CCT3, TAGLN2, NUP188, H1-0, FURIN, PTPDC1, FBXL20, ACTN4, RGMB, PKIA, FAM234A, SLC9A8, CDKN1C, TNPO2, RFFL, LFNG, HOXB3, LUC7L2, CSNK1G1, CHD4, NSD1, VGLL4, TANC2, YAP1,
H2AX, SIN3B, SGMS2, CPLX1, EPM2AIP1, ICMT, DCAF8, PLAT, MTERF4, PCDHGA2, CERK, DNAJB2, B3GALT6, SKI, BRF1, PIP4K2B, NT5DC3, SRSF8, G3BP1, PEAK1, STARD3, RASSF3, METTL13, U2AF2, CRY2,
FBXO46, CLPTM1L, PLPP3, LONRF2, GALNT10, BCL2L2-PABPN1, SLC7A6, NKD1, ABCA1, MIGA2, ARHGAP1, CAMKV, DCTN5, CD151, MAN1B1, RBM33, ZNF484, PPM1F, CBX6, STK4, ITCH, GRM5, CNP, CHD2, SORT1,
EPRS1, ADH5, MRPS11, PI4KA, EYA3, SURF6, PHLDA3, FLNC, EML4, PFDN5, PCDHGA4, ABL2, RNF121, MYO1E, SMAD4, CBL, NAA60, RBM38, SOX7, CDCA4, MPZL1, PSD3, BRCA1, ERGIC1, CREB3L2,
WDTC1, YY1, C1orf159, SMARCD1, SRF, PEDS1, ASS1, NR2C2, RBPJ, CAVIN1, PHF12, LAPTM4B, IGF2BP2, SH3BP2, IFNAR1, TMUB2, CASC3, GSE1, PLEC, SF3A1, LIMK2, NEIL2, INO80E, DPYSL5, THEM6,
TRIM25, ARF3, GUCD1, SZRD1, TMEM181, CAMKK2, CDC42EP1, ADRA2A, SEMA4A, PEX10, ANKH, SAMHD1, MSRB3, PRRT2, OTUB1, SFPQ, ATXN2L, SEPTIN2, IL24, COX7A2L, EMP1, UBFD1, LIN7A, UQCRC1, PEG3,
HIC2, ABLIM1, MXRA7, FLNB, PPP4R3A, ZNF827, E2F4, TWIST1, NXF1, GFOD1, SLCO1A2, CHAC1, RANGAP1, OXSR1, MZT2B, NEMP1, SPIN1, DCTN3, CYTH1, CHPF, DPY19L1, G3BP2, CKAP4, ADCY5, EPAS1,
PLEKHN1, CDK16, YWHAB, CLDN4, STAG2, PCDHGB5, S100A13, BCL2L11, WWC2, DAG1, CAMK2A, CAMTA2, HIPK2, AP2M1, GOSR2, MUL1, KAT7, GID8, SESN2, PIK3C2A, SH3GL1, IREB2, COX20, ORMDL3, KLF5,
ETV5, ANKRD39, STOM, EEIG1, MTAP, TMEM185B, TRAM2, LPP, MEX3A, NMD3, DHX40, SH3PXD2A, AMOTL1, CIRBP, TMEM94, PHAF1, AKT2, NDRG2, CANT1, MMRN2, KRIT1, NEK9, MYBL2, MEGF8, PIP4P1,
VCL, RECQL4, RPS6KB2, MAVS, TBC1D2B, ADRA2C, PCDHGA9, DTD2, JAGN1, KMT5A, RAC3, CELF1, TRPC4AP, KRAS, TTLL12, TK1, PHLPP2, TMBIM1, CREBZF, HSPG2, RAB7A, TMBIM6, BCL2L2, PTPRS, H2AZ2,
ADCY1, HIRA, ZSWIM4, MRPS16, AK2, CNNM3, ELOVL1, SLC7A1, GIGYF1, EFNA5, RIMS2, SDC1, CRYAB, TMED3, TCOF1, IGF2R, GPC1, HS3ST3B1, OAZ2, SHANK3, LZTS3, ZFYVE21, PVR, STRN4, CTIF,
PCDHGA3, MAPK11, GALT, DCUN1D3, NACC1, POLR3G, TJP1, PXN, RPA2, CMTM4, MLLT6, TACO1, SLC45A4, PPARGC1B, SYVN1, FAM43A, EHD3, TBP, ANKIB1, HMGCS1, CDC42BPA, TATDN2, COPZ1, TNRC6A, RXRA,
SNPH, ST3GAL2, SETD4, GFER, PHB1, TAB1, SLC17A7, EFNA1, TMEM184A, NPLOC4, DYRK1B, MAZ, OLFM1, BRD3, DLC1, AR, FGFR3, PPARA, SESN1, ARHGDIA, ARL1, GBGT1, CSNK1G2, SEC24C, DNM2,
UCK1, TENT5C, ARL5B, DPYSL2, ACTR3, FNIP2, MAPKBP1, XIAP, RPS6KB1, SPRY4, RNF216, KMT2C, MAFG, AGRN, VAMP2, MAPKAPK2, GOLGB1, PPP6R2, CTDSP1, CENPM, IFRD2, BACE1, RAN, ATP1A2, ARPC3,
GNL3L, VPS26B, RAP1GAP2, RHBDD2, C1QTNF6, D2HGDH, GID4, MAPK1IP1L, DRG2, SNX27, PCDHGA10, PCDHGA6, GLG1, FEN1, MYO5A, PTGR3, GRB2, CDKN1B, RETSAT, GHITM, SRRM2, EFNA4, LDLRAD3, NRP1, DUSP3,
CDKN2A, SOX4, BIRC5, ERC1, BSG, GGA2, AC132217.2, ADAR, CHMP4B, FLNA, ATXN7L3, GOLGA3, SCD, MAP2K3, PHACTR2, NEK6, ZNF275, ZNF614, TMEM101, BCL9L, LSM7, DHX34, RDX, TFRC, GRINA,
CALM3, DCAF11, STK35, ZNF518B, FKRP, SLC6A9, SLITRK5, DCLK1, BET1L, ATAD3B, THOC5, HERC4, LIMK1, MYH10, BRWD1, TTLL3, DCP2, HIF1AN, TMUB1, MAP4K4, RPS6KA3, ULK1, KIF3B, NMT1, PCDHGA7,
NTN4, BCAR1, GINS2, MIER2, SLC25A44, LUZP1, MYO1D, ZMIZ2, NAGPA, RPS5, TP53BP2, SCARA3, TSFM, GPT2, RABL6, CAB39, OSBP2, PRNP, FOXN3, SNU13, ALDH6A1, RNF4, PSMB7, CHERP, PRR12,
POLE3, FOXP1, CBX4, TMED4, MAPK14, ZNF518A, GPR157, MMP15, SH3BP4, STAT3, TMEM132A, CREB1, REEP5, ARFGAP1, TK2, TBC1D16, CCDC120, RNPS1, IQSEC2, AC009779.3, SIM2, ASPNAT, RAB11FIP1, PODXL, B4GALT1,
ICOSLG, AC010422.3, HIPK3, MATCAP2, MTURN, INO80D, CTBP1, DNPH1, AAK1, TIGAR, MFSD12, SCAMP5, GATA2, ATP5F1D, NCS1, BTG2, RNF168, TRIP12, SERPINH1, FOXRED2, ATF5, LDLR, TP53INP1, UBA52, IL18BP,
ITGB8, DDX18, TGOLN2, PINX1, PCDHGA11, SUSD6, CACNG7, GIT1, CDC37, SYNPO, SON, UXS1, MYCN, HDAC1, BTBD7, GRK2, AGO1, PSMD3, SS18, PPP1R15B, EFCAB14, ACLY, ZNF319, CTRB2, E2F3,
MMAB, TCF3, BAZ2A, USP12, SLC44A2, CENPC, DCAF16, PCDHGA1, PGAP3, EFHD2, PCDHGC3, MSL1, TWF2, NF1, SEMA7A, ZNF496, POU3F2, TYW3, KCNC4, KDSR, PTPN23, MVB12B, ERF, FSTL1, GTF3C4,
KIF1A, ARID3B, PGP, PRKACB, DIDO1, HDGF, EFNB2, GAREM1, AMD1, NISCH, SLC36A1, SEC61A1, CENPO, MAT2A, GPRC5A, SETD1B, TBX3, LEMD2, MMP24, DDX23, OTUD4, GRIA4, RAB5B, CCDC117, RAB3GAP1,
MECP2, AGPAT3, GTPBP1, GET3, SURF4, RAB3B, CRTC2, PRKAA2, CALD1, MAFB, PABPN1, NCALD, POPDC1, FIGNL2, AC068580.4, CRCP, RPL13A, TAPT1, MOBP, UVRAG, TMEM9, TSC22D3, ANKFY1, PCBP2, RND3,
PECAM1, NAA50, LPIN2, RAB11FIP2, DCLRE1A, TNNT2, MZT1, FAM53B, ZFP36, PLA2G4F, MBNL3, STXBP5, FIBCD1, MLXIP, CES2, FASN, CTXN1, RICTOR, TNS1, SMG5, MYO10, BEND3, MIDN, SLC25A22, ARFGEF3,
TPI1, NSMF, MN1, ECEL1, TMEM250, EGLN2, MAN2B1, NDFIP1, TMEM164, COL4A1, PMF1, PACS1, DGKD, TEX261, SMAD3, SH3RF3, ITM2C, FAM107B, PDPK1, TMEM200B, TNFRSF12A, EBP, ZBTB7A, ARHGAP19, TMX2,
PPP1R9B, PTMA
